# cell projection assembly (GO:0030031)

Organism: Mus musculus
Source: miEAA, GO Annotations indirect mature

microRNAs (27):
- mmu-let-7b-5p
- mmu-miR-10a-5p
- mmu-miR-10b-5p
- mmu-miR-1195
- mmu-miR-1199-5p
- mmu-miR-136-5p
- mmu-miR-150-5p
- mmu-miR-151-5p
- mmu-miR-15a-5p
- mmu-miR-290a-5p
- mmu-miR-292a-5p
- mmu-miR-298-5p
- mmu-miR-301b-3p
- mmu-miR-3089-5p
- mmu-miR-30e-5p
- mmu-miR-31-5p
- mmu-miR-339-5p
- mmu-miR-350-3p
- mmu-miR-466l-3p
- mmu-miR-5110
- mmu-miR-5135
- mmu-miR-665-3p
- mmu-miR-706
- mmu-miR-709
- mmu-miR-7b-5p
- mmu-miR-804
- mmu-miR-877-5p
